Relations of Homo sapiens CASP4 in curated interaction databases, through Pathway Commons

CASP4 interacts with AACS (BioGRID) [PMID 35831314]; ANPEP (BioGRID) [PMID 35831314]; APAF1 (BioGRID/HPRD) [PMID 9539746]; APP (BioGRID/HPRD) [PMID 15123740, 21832049]; ARHGAP44 (BioGRID) [PMID 33961781]; BLMH (BioGRID) [PMID 35831314]; CASP10 (BioGRID/HPRD) [PMID 8962078]; CASP14 (BioGRID/HPRD) [PMID 9792675]; CASP3 (HPRD) [PMID 9233763]; CASP5 (IntAct/BioGRID) [PMID 28514442, 33961781]; CASP8 (BioGRID) [PMID 8962078]; CASP9 (IntAct) [PMID 23516580]; CCDC59 (IntAct) [PMID 17353931]; CDK2 (IntAct/BioGRID) [PMID 17353931]; CLIC4 (BioGRID) [PMID 35831314]; CNOT8 (BioGRID) [PMID 33961781]; COPE (IntAct) [PMID 17353931]; CTNNBIP1 (IntAct/BioGRID) [PMID 17353931]; DCTN1 (IntAct) [PMID 17353931]; DNAAF5 (IntAct/BioGRID) [PMID 17353931]; DSP (HPRD) [PMID 15500642]; EIF2S3 (IntAct/BioGRID) [PMID 17353931]; ELF4 (IntAct/BioGRID) [PMID 21988832]; FAIM (BioGRID) [PMID 35831314]; GCN1 (IntAct/BioGRID) [PMID 17353931].
CASP4 interacts with GMFB (BioGRID) [PMID 35831314]; GSDMD (IntAct/DIP) [PMID 26375003]; GSN (IntAct/BioGRID) [PMID 17353931]; HACD3 (IntAct) [PMID 17353931]; HIGD1A (IntAct) [PMID 17353931]; IL18 (BioGRID/HPRD) [PMID 12096920, 15326478]; IL1B (HPRD) [PMID 1919001]; IL37 (BioGRID) [PMID 12096920]; LSM10 (IntAct) [PMID 17353931]; MAPT (BioGRID) [PMID 35831314]; MDN1 (IntAct) [PMID 17353931]; MSH6 (IntAct/BioGRID) [PMID 17353931]; MTHFD1L (IntAct/BioGRID) [PMID 17353931]; MYCBPAP (IntAct/BioGRID) [PMID 17353931]; MYH9 (IntAct/BioGRID) [PMID 21988832]; NME2P1 (BioGRID) [PMID 33961781]; NOD1 (BioGRID/HPRD) [PMID 10329646]; NOD2 (IntAct/DIP) [PMID 18511561]; NUP93 (IntAct/BioGRID) [PMID 17353931]; PLA2G4A (HPRD) [PMID 9875225]; POGLUT1 (BioGRID) [PMID 35831314]; PSEN1 (BIND/HPRD) [PMID 10069390]; PSMB1 (IntAct/BioGRID) [PMID 17353931]; PSMD6 (IntAct) [PMID 17353931]; RS1 (BioGRID) [PMID 19765263].
CASP4 interacts with SERPINB9 (BioGRID/HPRD) [PMID 10477277]; SGIP1 (BioGRID) [PMID 33961781]; SLC25A1 (IntAct) [PMID 17353931]; SLC25A22 (IntAct/BioGRID) [PMID 17353931]; SMC1A (IntAct/BioGRID) [PMID 17353931]; SMC2 (IntAct/BioGRID) [PMID 17353931]; SMC3 (IntAct/BioGRID) [PMID 17353931]; SMC4 (IntAct) [PMID 17353931]; SNRNP200 (IntAct) [PMID 17353931]; SNRPA1 (IntAct) [PMID 17353931]; SRPRB (IntAct/BioGRID) [PMID 17353931]; SSB (BioGRID) [PMID 35831314]; SSR4 (IntAct) [PMID 17353931]; TMEM147 (IntAct) [PMID 17353931]; TRAF6 (BioGRID) [PMID 18056395]; UBXN1 (IntAct) [PMID 17353931]; UFL1 (IntAct/BioGRID) [PMID 17353931]; UMPS (IntAct) [PMID 17353931]; USP9X (IntAct/BioGRID) [PMID 17353931]; VDAC1 (IntAct) [PMID 17353931]; VDAC3 (IntAct/BioGRID) [PMID 17353931]; XIAP (BioGRID) [PMID 11927604].